negative regulation of fibroblast proliferation (GO:0048147)
Mus musculus, miEAA, GO Annotations indirect mature

microRNAs (109):
- mmu-let-7c-5p
- mmu-miR-103-3p
- mmu-miR-105
- mmu-miR-1187
- mmu-miR-1192
- mmu-miR-1194
- mmu-miR-1195
- mmu-miR-1198-5p
- mmu-miR-122-5p
- mmu-miR-125a-5p
- mmu-miR-1264-3p
- mmu-miR-128-3p
- mmu-miR-129-1-3p
- mmu-miR-129-2-3p
- mmu-miR-129-5p
- mmu-miR-132-3p
- mmu-miR-136-5p
- mmu-miR-137-3p
- mmu-miR-138-5p
- mmu-miR-139-5p
- mmu-miR-142a-3p
- mmu-miR-146a-5p
- mmu-miR-149-5p
- mmu-miR-150-5p
- mmu-miR-155-5p
- mmu-miR-15a-5p
- mmu-miR-17-3p
- mmu-miR-17-5p
- mmu-miR-181a-5p
- mmu-miR-1896
- mmu-miR-190a-5p
- mmu-miR-19b-3p
- mmu-miR-203-3p
- mmu-miR-204-5p
- mmu-miR-20a-5p
- mmu-miR-212-3p
- mmu-miR-21a-5p
- mmu-miR-223-3p
- mmu-miR-23a-3p
- mmu-miR-24-3p
- mmu-miR-26a-5p
- mmu-miR-27a-3p
- mmu-miR-291a-3p
- mmu-miR-291a-5p
- mmu-miR-291b-5p
- mmu-miR-294-3p
- mmu-miR-295-3p
- mmu-miR-297a-5p
- mmu-miR-297b-5p
- mmu-miR-297c-5p
- mmu-miR-301b-3p
- mmu-miR-302a-3p
- mmu-miR-302b-3p
- mmu-miR-302d-3p
- mmu-miR-3059-5p
- mmu-miR-3064-5p
- mmu-miR-3065-5p
- mmu-miR-3076-5p
- mmu-miR-3082-5p
- mmu-miR-3085-3p
- mmu-miR-3087-3p
- mmu-miR-3089-5p
- mmu-miR-30a-5p
- mmu-miR-30b-5p
- mmu-miR-30c-5p
- mmu-miR-30d-5p
- mmu-miR-30e-5p
- mmu-miR-3106-5p
- mmu-miR-3110-5p
- mmu-miR-320-3p
- mmu-miR-324-3p
- mmu-miR-335-3p
- mmu-miR-340-5p
- mmu-miR-346-5p
- mmu-miR-3470b
- mmu-miR-3471
- mmu-miR-34b-5p
- mmu-miR-384-5p
- mmu-miR-425-5p
- mmu-miR-449a-5p
- mmu-miR-451a
- mmu-miR-466a-5p
- mmu-miR-466d-5p
- mmu-miR-466e-5p
- mmu-miR-466i-5p
- mmu-miR-466k
- mmu-miR-466l-5p
- mmu-miR-466p-5p
- mmu-miR-467a-5p
- mmu-miR-493-3p
- mmu-miR-495-3p
- mmu-miR-5101
- mmu-miR-511-3p
- mmu-miR-5125
- mmu-miR-5127
- mmu-miR-5135
- mmu-miR-539-5p
- mmu-miR-541-5p
- mmu-miR-546
- mmu-miR-653-5p
- mmu-miR-665-3p
- mmu-miR-668-3p
- mmu-miR-669b-5p
- mmu-miR-709
- mmu-miR-713
- mmu-miR-758-3p
- mmu-miR-759
- mmu-miR-7b-5p
- mmu-miR-9-5p
